microRNA set: TXNL1
Species: Homo sapiens
Database: miEAA, NPInter precursor

microRNAs (1):
- hsa-mir-26a-1
